Relations of Homo sapiens OVGP1 in MSigDB transcription factor motif sets, through Pathway Commons

OVGP1 has its expression controlled by RXRA.